# small GTPase mediated signal transduction (GO:0007264)

Organism: Danio rerio
Source: FishEnrichr library GO Biological Process 2018
Set type: genes annotated to a Gene Ontology biological process

Genes (16):
arhgap31, arhgap32a, arhgap32b, arhgap33, arhgdia, ksr1a, ksr1b, ksr2, mapkapk5, ralbp1, rap1gds1, setdb1a, setdb1b, si:dkey-191g9, si:dkey-21e13, usp8
